Organism: Homo sapiens
Source: UniBind robust binding sites (part 5 of 6)
Method: ChIP-seq peaks with a well-placed motif match, within 1000 bases of a transcription start site; from most of the collection's experiments

Genes with a site, most supported first, continued:
CFAP418 CFAP418-AS1 UQCRB UQCRB-AS1 ENSG00000253468 STK3 VPS13B VPS13B-DT AP000424.2 MIR7705 AP001208.1 LOC101927245 CTHRC1 EIF3E AC021237.1 LINC00536 EIF3H RAD21 RAD21-AS1 MIR3610 MIR548AZ DEPTOR ENSG00000245330 SACK1A SACK1A-AS1
RNU6-628P KLHL38 NDUFB9 TATDN1 SQLE SQLE-DT SRRM1P1 DNAAF11 ZFAT AGO2 ENSG00000280303 PTP4A3 ASTILCS AC025839.1 TSNARE1 LYNX1 LYNX1-SLURP2 CYP11B2 ENSG00000253971 GFUS SCRIB EPPK1 DGAT1 ZNF252P-AS1 ZNF252P
SLC1A1 PLGRKT INCR1 GLDC MAHAC ENSG00000214121 MPDZ AL162386.2 CNTLN SH3GL2 HAUS6 KLHL9 CDKN2A CDKN2B-AS1 TUSC1 DNAJA1 CHMP5 BAG1 NFX1 LOC105376020 DCAF12 CNTFR GLULP4 LOC101926948 ARHGEF39
NPR2 ZCCHC7 LOC105376034 SLC25A51 LOC100996643 KLF9 CEMIP2 RNA5SP285 CARNMT1 OSTF1 TLE4 FRMD3-AS1 UBQLN1 UBQLN1-AS1 AGTPBP1 AL353743.2 KIF27P2 S1PR3 BX470209.1 BX470209.2 ENSG00000278382 AL158071.5 PRSS47P MIR4670 FGD3
FAM120AOS MIRLET7F1 MIRLET7A1 PCAT7 AL161729.1 AL354861.3 ZNF782 TSTD2 NCBP1 TBC1D2 ENSG00000236763 RNF20 SMC2 FSD1L TMEM38B PTBP3 KIAA1958 ENSG00000230185 SLC31A2 PRPF4 WHRN ATP6V1G1 DELEC1 PHF19 AL513122.2
RC3H2 ARPC5L RN7SL30P ENSG00000229582 ANGPTL2 RNA5SP296 BBLN TMSB4XP4 MIR219A2HG PHYHD1 ENSG00000251184 ENSG00000226355 TOR1A AL136141.1 MIR6856 PLPP7 RN7SL328P AL445645.1 TSC1 MED22 RPL7A PPP1R26 CARD9 ENSG00000289701 SEC16A
DIPK1B TMEM141 ENSG00000272896 CCDC183 AJM1 TRAF2 MIR4479 ENSG00000198454 ENTPD2 AL807752.3 SAPCD2 MT-CO3 MT-ND5 MT-TH MT-TS2 MT-TL2 ENSG00000237490 SHROOM2 RNU6-800P MSL3 ENSG00000282840 ENSG00000289959 SCML1 PHEX SAT1
SAT1-DT LOC127933115 ENSG00000235510 AF241728.2 MID1IP1 USP9X ENSG00000217624 MAOA FUNDC1 DUSP21 ENSG00000270069 ZNF182 SPACA5 ZNF630 AC244636.3 GLOD5 PQBP1 TIMM17B MAGIX LOC107985640 IQSEC2 AC233728.1 MAGED2 AL356317.2 STARD8
EFNB1 ENSG00000235382 ERCC6L HDX ARMCX5 ARMCX5-GPRASP2 TCEAL8 TCEAL4 MORF4L2 ENSG00000231154 RNF128 PRPS1 ENSG00000289923 NCBP2L DANT2 ENSG00000227864 PGRMC1 STEEP1 RPL39 LOC107985694 RNF113A NDUFA1 ZBTB33 CUL4B C1GALT1C1
XIAP STAG2 ENSG00000232412 ENOX2 OR5AW1P OR5BH1P FIRRE ATP11C ABCD1 EMD UTY MTCO3P12 MTATP8P1 MTATP6P1 LINC01409 ENSG00000291215 FAM41C SAMD11 NOC2L PLEKHN1 PERM1 ENSG00000217801 AL645608.8 C1orf159 SDF4
B3GALT6 PUSL1 AURKAIP1 MRPL20-AS1 ATAD3A FNDC10 GNB1-DT PANK4 HES5 AL139246.5 MMEL1 AL008733.1 ENSG00000287828 MEGF6 CEP104 DFFB HES2 NOL9 TAS1R1 PHF13 KLHL21 VAMP3 AL034417.3 AL034417.4 ENO1
ENO1-AS1 SPSB1 LINC02606 TMEM201 CTNNBIP1 CASZ1 TARDBP EXOSC10 ENSG00000230337 MTOR UBIAD1 FBXO2 FBXO6 MAD2L2 DRAXIN RNU5E-1 AL021155.5 RNU5E-4P RPL10P17 LOC124900427 ENSG00000226166 RNA5SP41 FHAD1 EFHD2 LOC124903852
CASP9 ENSG00000224459 SPEN SPEN-AS1 AL451042.1 ENSG00000291077 CROCC MFAP2 AL049569.1 SDHB AL590644.1 ENSG00000226396 DDOST ENSG00000228823 ENSG00000285959 CELA3A LACTBL1 AL031428.1 HNRNPR ASAP3 ID3 MDS2 IFNLR1 ENSG00000288982 RCAN3AS
SRRM1 RNU6-1208P ENSG00000233419 RSRP1 AL031432.3 MAN1C1 AUNIP AL033528.2 ENSG00000223624 STMN1 MIR3917 TRIM63 SH3BGRL3 DHDDS RN7SL165P SFN GPN2 GPATCH3 SLC9A1 TMEM222 MAP3K6 FGR RPA2 XKR8 AL512288.1
SESN2 MED18 ENSG00000229388 YTHDF2 SDC3 NKAIN1 SERINC2 ENSG00000284543 PTP4A2 LOC128031832 IQCC ENSG00000224066 EIF3I TMEM234 MTMR9LP ENSG00000290045 HDAC1 AL109945.1 ENSG00000224333 S100PBP YARS1 RNF19B ENSG00000278966 AZIN2 MIR3605
ZSCAN20 ZMYM1 ENSG00000228348 NCDN KIAA0319L AGO4 CFAP97P1 AGO3 AL139286.2 ADPRS LSM10 MRPS15 SNIP1 GNL2 AL513220.1 AIRIM MANEAL ENSG00000230955 HEYL LOC130932201 LINC02811 CAP1 ENSG00000290111 ZFP69 ZNF684
NFYC MIR30C1 SCMH1 ENSG00000204060 CCDC30 P3H1 C1orf50 ENSG00000283580 EBNA1BP2 CFAP57 MIR6733 KLF17 RN7SL479P RNU5F-1 HPDL NASP ENSG00000289407 MAST2 LURAP1 LRRC41 UQCRH ENSG00000291138 MKNK1 ATPAF1 EFCAB14
CYP4X1 LINC00853 ENSG00000225506 FOXD2-AS1 ENSG00000226133 SPATA6 FAF1 NRDC RAB3B GPX7 SLC1A7 AL606760.2 AC119428.2 SLC25A3P1 GLIS1 TTC22 DHCR24 AC096536.2 RPL23AP85 DAB1 DAB1-AS1 AL136985.2 AL592431.1 AC093424.1 AC099791.4
PATJ ENSG00000271200 ENSG00000228056 JAK1 ENSG00000288804 DNAJC6 PDE4B LOC124900434 C1orf141 IL12RB2 RNU6-1031P GNG12-AS1 GNG12 ANKRD13C LRRIQ3 FPGT FPGT-TNNI3K LHX8 ST6GALNAC3 FUBP1 ADGRL4 LINC01781 TTLL7 AC104454.2 SAMD13
LINC01555 DNAI3 ZNHIT6 CLCA4-AS1 ENSG00000279778 GTF2B LOC105378842 LRRC8C-DT CDC7 EPHX4 BTBD8 RPAP2 GLMN RNU4-59P RPL5 DR1 ENSG00000223745 ABCA4 PTBP2 HMGB3P10 FRRS1 ENSG00000225938 THAP3P1 HENMT1 AL160171.1
TAF13 AL356488.2 SCARNA2 CSF1 STRIP1 KCNC4 KCNC4-DT KCNA3 CHIAP2 CIMAP3 ENSG00000227179 RPS15P1 MAGI3 OLFML3 AL591742.2 SYT6 TRIM33 BCAS2 NRAS RNY1P13 SLC22A15 ATP1A1 AL136376.1 AL390066.1 CD58
TTF2 CD101-AS1 TRIM45 SPAG17 LOC105378930 RNU1-75P HSD3B1 ENSG00000203855 ENSG00000290999 PDE4DIPP4 RNVU1-18 NUDT17 AC243547.2 TXNIP HJV ENSG00000287978 ACP6 GPHRB NBPF11 ENSG00000232265 RNVU1-21 MIR5087 ENSG00000274020 ENSG00000280649 ENSG00000285062
PDE4DIP ENSG00000290790 CIART ENSG00000289041 FALEC ENSA LOC112268239 GOLPH3L SETDB1 AL590133.1 MLLT11 PSMD4 PI4KB AL391069.3 RFX5 RFX5-AS1 POGZ CGN TDRKH TDRKH-AS1 AL450992.1 FLG2 ENSG00000197364 S100A3 S100A2
INTS3 JTB RAB13 ENSG00000285641 RN7SL431P TPM3 ENSG00000278694 IL6R-AS1 AL162591.2 ENSG00000287064 PBXIP1 PYGO2 ENSG00000271380 ZBTB7B ENSG00000273088 MUC1 HCN3 GON4L MIR6738 ARHGEF2-AS2 LOC105371729 PMF1 PMF1-BGLAP PAQR6 ETV3
LOC105371458 ENSG00000227295 OR10T2 ENSG00000215846 ENSG00000224943 CRP CFAP45 MIR4259 ENSG00000287040 LINC01133 PEA15 USF1 ENSG00000289121 ENSG00000228917 UFC1 PCP4L1 AL831711.1 ENSG00000273112 ENSG00000227243 UQCRBP2 ALDH9A1 UCK2 GPA33 RPS17P6 CD247
AL359962.3 CREG1 MPZL1 LOC101928596 ENSG00000285622 LOC101928628 GORAB-AS1 RNU6-693P ANKRD45 ENSG00000285777 ENSG00000225591 RC3H1 RC3H1-DT RPL30P1 MRPS14 ENSG00000234041 SOAT1 AL160286.3 FAM163A KIAA1614 RGS16 DHX9 ENSG00000287808 LAMC1-AS1 LAMC2
ENSG00000285847 ENSG00000286378 RNA5SP72 RNU6-1240P GLRX2 CDC73 LHX9 RIDAP1 IPO9 IPO9-AS1 SHISA4 ENSG00000232296 KLHL12 RNU6-487P ENSG00000236035 LAX1 ENSG00000223505 LINC00303 ETNK2 PLEKHA6 MDM4 AC096675.1 GYG2P2 TMCC2 LEMD1-AS1
IL19 PIGR CR1 LAMB3 LINC00467 ENSG00000287033 ENSG00000288738 RN7SKP98 PACC1 AC092803.1 ATF3 PROX1 GPATCH2 SPATA17 ENSG00000229016 MIR194-1 ENSG00000227585 FAM177B TLR5 CAPN8 FBXO28 NVL WDR26 AKR1B1P1 ENSG00000229400
ENSG00000289962 ENAH ENSG00000289602 LEFTY1 LIN9 LOC124904530 ENSG00000278180 ZNF678 WNT3A GUK1 GJC2 OBSCN-AS1 H2BC27P URB2 TAF5L LOC124904542 ENSG00000224407 PGBD5 LOC124904544 RNA5SP79 LOC124904546 RN7SL837P EGLN1 SIPA1L2 MAP10
KCNK1 SLC35F3 AL160408.2 AL160408.4 ENSG00000289377 AL732292.2 LYST ENSG00000235371 HEATR1 RNU6-725P AC093426.2 RPL36P6 MIR4677 AL590483.1 ADSS2 DESI2 SMYD3-AS1 CHCHD4P5 TFB2M CNST ENSG00000235021 SCCPDH ZNF496 ZNF496-DT ENSG00000289728
NLRP3 OR1C1 MIR5699 DIP2C WDR37 IDI1 LOC107984195 LINC00705 AKR1C1 U8 AKR1C8 ENSG00000291045 TUBAL3 IL2RA RPL32P23 PFKFB3-AS1 PRKCQ PRKCQ-AS1 LOC105376387 SFMBT2 RNU6-535P KIN ATP5F1C ENSG00000272436 ORMDL1P1
CELF2 UPF2 OPTN CCDC3 ENSG00000289266 SEPHS1 ENSG00000289585 PRPF18 NUTF2P5 ENSG00000235410 MEIG1 RPP38 RPP38-DT FAM171A1 MALRD1 AL158211.3 PIP4K2A LINC00836 MYO3A LOC101929073 GAD2 RN7SKP132 ODAD2 AL355501.1 LOC124902596
LINC02652 WAC ENSG00000254635 BAMBI SVIL-AS1 LOC105376473 RNU6-908P LOC105376478 ENSG00000289898 ENSG00000237797 PARD3 CCNY ENSG00000271335 ENSG00000235964 ZNF37A ENSG00000283930 AL117339.4 LINC02632 RNU6ATAC11P SNORD3J CXCL12 MARCHF8 SNORA74C-1 RPL23AP61 GPRIN2
BMS1P1 AC245041.2 ENSG00000236208 AL138760.1 ERCC6 SGMS1 CSTF2T ENSG00000285958 ENSG00000227121 PCDH15 ZWINT LOC124902546 ENSG00000235810 ENSG00000270192 IPMK BICC1 CDK1 RHOBTB1 LINC00845 TMEM26 TMEM26-AS1 CABCOCO1 RTKN2 JMJD1C-AS1 REEP3
MRPL35P2 LOC124902439 RNU6-1250P HERC4 PBLD RUFY2 RPL26P29 AL359844.1 DDX50 DDX21 NEUROG3 LOC101929021 MACROH2A2 ADAMTS14 PCBD1 ASCC1 ANAPC16 MCU ENSG00000280166 NUDT13 MSS51 POFUT4 ENSG00000279689 VDAC2 ZNF503
AC010997.3 LRMDA AC010997.2 RNU6-673P RPS24 AL731555.1 SFTPD LINC02650 AL603756.1 RPS3AP5 ENSG00000280134 RNU6-780P RPL7AP8 ENSG00000271880 AL136982.7 AGAP11 ENSG00000286445 AL138767.1 PAPSS2 RPL11P3 RNLS ENSG00000289952 ANKRD22 KIF20B AL157400.3
BTAF1 MARCHF5 RN7SL644P ENSG00000285846 MYOF SLC35G1 HELLS ENSG00000233377 CC2D2B ZNF518A AC021037.1 DNTT TLL2 RNA5SP324 LCOR ENSG00000232875 ARHGAP19 ARHGAP19-SLIT1 ENSG00000237169 AL355490.2 AVPI1 LOXL4 NKX2-3 ERLIN1 CHUK
ENSG00000227492 HIF1AN AL133215.3 MRPL43 TWNK BTRC POLL DPCD HPS6 SUFU CNNM2 LOC107984265 TAF5 SH3PXD2A-AS1 SLK ENSG00000289744 LOC102724351 SFR1 LINC02620 AL353740.1 ENSG00000232728 XPNPEP1 PDCD4 ENSG00000203497 MIR6715B
PLEKHS1 ENSG00000288933 LOC107984273 RAB11FIP2 CASC2 CACUL1 RGS10 INPP5F LINC02930 ENSG00000227307 HTRA1 ENSG00000285955 PSTK HMX2 ENSG00000288757 LHPP ENSG00000214298 ADAM12 C10orf143 GLRX3 ENSG00000235010 CFAP46 TUBGCP2 SIRT3 PSMD13
RNH1 SCT CEND1 PIDD1 BRSK2 KRTAP5-4 AC068580.5 AC132217.1 HBB OR51B8P OR52B6 LOC124902623 RRP8 ILK AC091053.2 ENSG00000255159 NRIP3 ENSG00000289518 AC011092.3 RNF141 IRAG1-AS1 CTR9 EIF4G2 LOC101928053 KC877392.1
GALNT18 USP47 BMAL1 BTBD10 AC021269.3 LINC02683 PSMA1 ENSG00000256206 CALCA INSC AC009869.1 ENSG00000289116 NUCB2 SERGEF ENSG00000256464 MRGPRX8P ZDHHC13 NAV2-AS4 ENSG00000270607 PRMT3 ENSG00000171714 FIBIN ENSG00000254489 MPPED2 ENSG00000281880
QSER1 HIPK3 AC113192.3 PDHX APIP COMMD9 ENSG00000213697 HSD17B12 ALKBH3 ENSG00000246250 AC044839.2 LARGE2 ENSG00000289990 MIR4688 RN7SL652P NUP160 ENSG00000254780 PTPRJ ENSG00000255338 OR8K5 OR5M6P OR5M11 SSRP1 AP002893.1 SMTNL1
UBE2L6 FAM111A FAM111A-DT LOC100422399 PFPLP RN7SKP192 MRPL16 MS4A6E MS4A8 TMEM216 LRRC10B MIR4488 RAB3IL1 LINC02733 INCENP AP002793.1 AP001363.2 ROM1 EML3 LBHD1 TMEM179B AP001160.3 NXF1 CHRM1-AS1 SLC22A8
PLAAT5 LOC124902684 RTN3 SPINDOC ENSG00000256280 ENSG00000288852 VEGFB AP001453.1 PRDX5 TRMT112 LOC102723878 MIR7155 SLC22A12 MEN1 ARL2 ARL2-SNX15 DPF2 AP000944.1 ENSG00000277599 ENSG00000278050 RELA RELA-DT RN7SL309P OVOL1-AS1 SNX32
MUS81 CFL1 EFEMP2 TSGA10IP CATSPER1 GAL3ST3 AP006287.2 RAB1B ENSG00000254762 SLC29A2 AP001107.5 ZDHHC24 MIR3163 AP003419.2 TMEM134 CDK2AP2 ENSG00000289343 ALDH3B2 ENSG00000254883 UNC93B1 NDUFS8 GLTC1 IGHMBP2 MRPL21 AP003071.3
ENSG00000287725 AP000439.3 AP000879.1 CTTN ENSG00000246889 LAMTOR1 ANAPC15 ENSG00000256518 FOLR1 CLPB LOC105369376 ENSG00000274664 LINC01537 ENSG00000256007 RPS12P20 MIR4692 AP002761.4 P2RY6 FAM168A RAB6A AP002770.1 UCP2 AP003717.4 CHRDL2 SPCS2
XRRA1 RPS3 AP002815.1 ACER3 NDUFC2 NDUFC2-KCTD14 ALG8 KCTD21-AS1 GAB2 AP003464.1 ANKRD42 ANKRD42-DT RPL32P24 AP000873.3 DLG2 TMEM126B CCDC89 ENSG00000254502 EED ENSG00000288809 AP003059.2 ENSG00000280339 FZD4 FZD4-DT ENSG00000279836
CTSC LOC101929174 ENSG00000197692 NOX4 ENSG00000280201 LINC02756 ENSG00000255445 ENSG00000280379 SLC36A4 MED17 VSTM5 MRE11 ANKRD49 SRSF8 SESN3 MTMR2 MIR1260B ENSG00000255679 CNTN5 ENSG00000270868 TMEM123-DT MMP10 MMP1 DYNC2H1 AP003043.1
ENSG00000254569 GRIA4 AASDHPPT KBTBD3 CWF19L2 SLN RAB39A CUL5 AP003307.1 ENSG00000287245 ZC3H12C POU2AF3 BTG4 HOATZ PPP2R1B ENSG00000230911 ENSG00000288070 DRD2 USP28 ENSG00000246100 ENSG00000235910 PCSK7 RNF214 FXYD6 FXYD6-FXYD2
CD3D AP001267.2 CXCR5 UPK2 ENSG00000254428 C2CD2L C1QTNF5 ENSG00000254892 ENSG00000288047 ENSG00000271022 SORL1 MIR100 HSPA8 AP000926.2 TMEM225 VWA5A SPA17 SIAE HEPN1 SLC37A2 PKNOX2-DT PUS3 ETS1 MIR6090 ENSG00000288975
KCNJ1 BARX2 TMEM45B ENSG00000287426 SNX19 RNU6ATAC12P LINC02730 AP000911.1 B3GAT1-DT LINC02714 ENSG00000285735 ADIPOR2 TEX52 TULP3 TSPAN9 ENSG00000250770 TIGAR TAPBPL CD27-AS1 NCAPD2 MRPL51 LPAR5 ACRBP PIANP PTMS
LAG3 MIR141 MIR200C U47924.1 LOC100419928 NECAP1 ENSG00000279865 ENSG00000256589 AC092490.2 ENSG00000256720 ENSG00000214826 LOC374443 LINC02470 ENSG00000256155 STYK1 YBX3 LINC02366 ENSG00000255790 ENSG00000256237 CDKN1B MIR614 ENSG00000255763 RN7SKP134 H4C16 PTPRO
AC007529.2 SLCO1B3 SLCO1B1 RECQL GOLT1B AC008250.2 ST8SIA1 C2CD5 ENSG00000250166 LINC02955 ENSG00000278969 RASSF8 RASSF8-AS1 SSPN-AS1 INTS13 FGFR1OP2 PPFIBP1 ENSG00000255951 RNU4-54P ENSG00000257599 AC078776.1 AC087588.3 LINC02406 PDZRN4 AC006197.2
PPHLN1 ZCRB1 PUS7L IRAK4 DBX2 ENSG00000257319 ENSG00000258352 ENDOU RAPGEF3 TMEM106C ENSG00000279840 ENSG00000197376 ADCY6 ADCY6-DT CACNB3 DDN DDN-AS1 PRKAG1 RHEBL1 TUBA1B ENSG00000258017 PRPF40B ENSG00000242041 CERS5 AC008147.1
LIMA1 ENSG00000271490 POU6F1 DAZAP2 AC068987.3 NR4A1AS ENSG00000257649 KRT7-AS ENSG00000284883 AC121757.1 KRT18 SPRYD3 CSAD ZNF740 RARG SP1 PCBP2 HOXC6 HOXC4 ENSG00000273046 ZNF385A PDE1B MUCL1 ITGA7 CD63
CD63-AS1 MMP19 ENSG00000237493 AC034102.7 ESYT1 AC034102.6 MYL6 MYL6B-AS1 RNF41 NABP2 STAT2 RBMS2 ATP5F1B PTGES3 LOC124900330 CDK4 CYP27B1 AVIL ATP23 RNU6-279P ENSG00000257146 ENSG00000257865 MIRLET7I LINC01465 RPL32P26
AVPR1A ENSG00000279444 DPY19L2 KICS2 ENSG00000243024 C12orf56 TMBIM4 ENSG00000228144 NTAN1P3 LINC02420 DYRK2 LINC02421 ENSG00000257818 BEST3 PTPRR AC011601.1 TRHDE LINC02882 AC073525.1 ZDHHC17 ENSG00000257564 AC068993.2 AC091214.1 SLC6A15 LOC101059974
ZC3H11D ENSG00000257820 ENSG00000139323 GALNT4 ENSG00000270344 AC090016.1 LINC01619 BTG1 ENSG00000245904 PLEKHG7 AC138123.1 MIR5700 NDUFA12 VEZT FGD6 METAP2 CDK17 RMST SLC25A3 RN7SL176P ANO4 AC063947.1 RNA5SP368 DRAM1 NUP37
PARPBP LINC02401 TDG ENSG00000288744 TXNRD1 EID3 AC089985.1 NOPCHAP1 ALDH1L2 WASHC4 APPL2 AC078874.1 CASC18 AC079174.1 TCP11L2 POLR3B RIC8B ENSG00000257545 TMEM263 MTERF2 PRDM4 ISCU SELPLG ENSG00000257221 SSH1
USP30 TRPV4 MIR4497 ATP2A2 ENSG00000289311 ERP29 HECTD4 OAS2 TBX3-AS1 TBX3 ENSG00000287982 AC009803.2 BICDL1 RAB35 RAB35-AS1 RPLP0 PXN-AS1 SIRT4 PLA2G1B MLEC ENSG00000286493 ANAPC5 PSMD9 ENSG00000256950 AC069503.4
LRRC43 DIABLO HCAR1 AC027290.1 RILPL1 DNAH10 LOC124903045 UBC MIR5188 RPL22P19 ENSG00000280125 ENSG00000256643 ENSG00000279146 ENSG00000280217 AC140118.2 AC137590.1 ENSG00000278872 ENSG00000280311 PGAM5 CHFR ENSG00000236617 ZNF605 PSPC1 CRYL1 RNU2-7P
RPSAP54 ENSG00000275689 MIPEPP3 LOC101928764 ENSG00000225777 ENSG00000227893 LOC124903135 MIR2276 ENSG00000277040 LSP1P1 ENSG00000276958 ENSG00000225105 NUP58 AL590787.1 ENSG00000186184 CDX2 FLT1 ENSG00000279393 AL354674.1 LINC00426 ENSG00000236094 ENSG00000277319 ENSG00000237637 BRCA2 ZAR1L
LINC02343 RFXAP ALG5 EXOSC8 FREM2 LHFPL6 COG6 RNY3P9 DGKH AL512506.1 ENSG00000289852 ENSG00000270381 ENSG00000229303 COG3 RNA5SP27 RUBCNL LINC01198 MED4 RB1 RB1-DT AL157813.1 ENSG00000287599 ENSG00000289900 CDADC1 ENSG00000288743
PHF11 SPRYD7 AL137060.3 ENSG00000186047 ENSG00000289894 AL157817.1 FAM124A INTS6 MRPS31P5 ENSG00000275071 DIAPH3 DIAPH3-AS1 TARDBPP2 RAC1P8 AL160254.1 BORA MZT1 KLF12 FAM204CP RPL29P29 LINC00560 ENSG00000261666 LINC01047 GPR180 ENSG00000223298
AL353581.1 RNA5SP37 AL445223.1 AL161896.1 MIR623 CCR12P ENSG00000285448 LINC00554 PCCA ENSG00000274605 ENSG00000229599 ENSG00000279702 FGF14 BIVM POGLUT2 BIVM-ERCC5 DAOA-AS1 LOC105370349 TNFSF13B MYO16 CARS2 ENSG00000290808 LINC00354 F10-AS2 PCID2
CUL4A LDHBP1 GRTP1-AS1 DCUN1D2 SLC9D1 AL442125.1 OR4N2 ENSG00000238344 ENSG00000259060 ENSG00000259171 TPPP2 TMEM253 SALL2 TRAV1-2 TRAV14DV4 TRAV38-1 ENSG00000256221 TRAJ55 TRAJ52 TRAC MMP14 HAUS4 MIR4707 ENSG00000258457 ENSG00000259132
SLC22A17 AP1G2 DHRS4L1 EMC9 TINF2 ENSG00000289979 SDR39U1 ENSG00000258744 AL110292.1 RPL27P1 STRN3 DTD2 ENSG00000203546 NUBPL ENSG00000257155 ZFAND2AP2 ENSG00000290393 AL136298.1 ENSG00000289111 ENSG00000279423 ENSG00000258704 RPL23AP70 INSM2 BRMS1L AL162311.3
MBIP AL132857.1 SLC25A21 SLC25A21-AS1 GEMIN2 ENSG00000258671 ENSG00000286099 LRFN5 AL161752.1 DOCK11P1 ENSG00000258401 LRR1 RPS29 KLHDC2 RN7SL2 AL627171.1 ENSG00000282885 RN7SKP193 VCPKMT CDKL1 ABHD12B LINC00640 FRMD6 NID2 TXNDC16
GPR137C ENSG00000258503 AL365295.2 LOC124903317 CDKN3 SOCS4 WDHD1 MAPK1IP1L LGALS3 FBXO34 FBXO34-AS1 ATG14 KTN1 ACTR10 ARID4A PSMA3-AS1 PCNX4 PCNX4-DT AL049871.1 PPP1R36 ENSG00000289290 FUT8 ENSG00000276116 GPHN PIGH
VTI1B ZFYVE26 RAD51B ENSG00000258623 LOC107984709 ACTN1-DT DCAF5 SUSD6 MED6 TTC9-DT ENSG00000259115 MAP3K9 MAP3K9-DT ENSG00000269945 AC004828.2 ENSG00000252839 ENSG00000258376 AC005280.2 ENSG00000285006 RIOX1 ENSG00000258408 ENSG00000258524 ACOT4 ENSG00000288797 MIR4505
MIDEAS-AS1 ZNF410 AC013451.2 ENSG00000222604 MLH3 AF111167.1 FOS AF107885.2 ESRRB AF111169.2 AC007686.5 ISM2 ENSG00000258917 ALKBH1 SLIRP STON2 ENSG00000258675 LOC100421611 AL049775.2 AL049775.3 SPATA7 TDP1 PSMC1 LINC00642 LINC02317
TTC7B-AS1 TTC7B-AS2 RPS6KA5 ENSG00000258446 CCDC88C-DT ATXN3 CPSF2 NDUFB1 UNC79 OTUB2 DDX24 IFI27L1 SERPINA3 GSC ENSG00000285205 SYNE3 SYNE3-AS1 C14orf132 AK7 ENSG00000259059 PAPOLA ENSG00000260806 ENSG00000223299 AL137786.3 VRK1
ENSG00000278990 ENSG00000235785 ENSG00000289137 MIR345 ENSG00000258666 LINC02314 LINC00239 ENSG00000259161 DYNC1H1 ENSG00000258959 WDR20 ZNF839 CINP TECPR2 ANKRD9 AL132801.1 ENSG00000270705 AL161669.3 ENSG00000259775 AL583722.2 PLD4 LOC124903398 IGHG2 IGHV4-59 NIPA1
SNRPN LOC124903448 GABRB3 ENSG00000271616 ENSG00000291258 APBA2 AC174469.1 NSMCE3 FAN1 ENSG00000259280 MEIS2 ENSG00000279409 INAFM2 RNA5SP392 PHGR1 CHST14 CCDC32 RMDN3 CHAC1 INO80 TYRO3 LOC105370791 LOC105370792 VPS39 ENSG00000261002
SNAP23 HAUS2 LRRC57 ENSG00000285942 CDAN1 FDPSP4 UBR1 EPB42 ELL3 MIR1282 MFAP1 WDR76 FRMD5 GOLM2 ENSG00000289277 SPG11 DUOXA1 AC051619.4 GATM AC025580.3 BLOC1S6 ENSG00000260170 AC090527.3 COPS2 ENSG00000259467
MIR4716 DTWD1 FAM227B RNA5SP394 RNU6-94P RPL32P30 ENSG00000259378 BCL2L10 GNB5 ENSG00000259577 RAB27A AC012653.2 AC084781.1 AC084781.2 MINDY2 MINDY2-DT RNF111 GCNT3 GTF2A2 ENSG00000259238 RNA5SP397 ENSG00000259564 C2CD4B ENSG00000260375 ENSG00000259370
AC103740.2 APH1B FBXL22 DAPK2-AS1 SNX1 CIAO2A SNX22 PCLAF ENSG00000259316 RNU6-549P ENSG00000259635 RBPMS2 RNU5A-1 DENND4A MEGF11 DIS3L DIS3L-AS1 MAP2K5 AC009292.2 PIAS1 LOC105370873 MIR4312 EWSAT1 CT62 NR2E3
SENP8 ENSG00000260173 PKM HEXA HEXA-AS1 ENSG00000260729 ARIH1 ENSG00000261423 LINC02259 BBS4 HIGD2B NPTN-IT1 STRA6 UBL7 UBL7-DT CSK SCAMP2 MPI ENSG00000260483 ENSG00000275645 SIN3A UBE2Q2 RCN2 PSTPIP1 HMG20A
PEAK1 LOC105370906 LINGO1 ENSG00000280359 TBC1D2B SH2D7 AC090607.4 SKIC8 AC090607.5 MINAR1 ENSG00000260674 ST20-MTHFS ENSG00000288604 CEMIP MEX3B AP3B2 WHAMM ENSG00000260608 ADAMTSL3 NMB SEC11A ALPK3 ENSG00000259270 AKAP13 ENSG00000259544
DET1 ENSG00000173867 ABHD2 AC013565.3 ZNF710 ENSG00000259685 ENSG00000275674 ENSG00000270322 AC091167.5 RN7SL736P IQGAP1 CRTC3 FURIN MAN2A2 ENSG00000258665 ENSG00000289200 ENSG00000272888 ENSG00000288872 MCTP2 ENSG00000259702 ENSG00000280291 RN7SKP254 ENSG00000251209 ENSG00000259320 AC015722.1
PGPEP1L SYNM ENSG00000259475 TTC23 ENSG00000259205 LOC102723335 SELENOS TM2D3 ENSG00000289028 OR4F13P WBP1LP5 ENSG00000260803 HBZP1 PGAP6 RPL23AP5 ENSG00000261691 RAB40C METTL26 WDR24 ENSG00000279136 ENSG00000259910 UNKL-AS1 UQCC4 TMEM204 CRAMP1
AL031710.2 LINC00254 ENSG00000289722 SNORA10 SYNGR3 AC005606.2 PKD1 MIR3180-5 BRICD5 AC009065.7 CCNF TEDC2 ENSG00000260874 TBC1D24 AMDHD2 PDPK1 ENSG00000260565 PRSS41 CLDN9 LOC124903629 ENSG00000263212 SLX4 GLIS2 VASN NUDT16L1
ZNF500 VPS51P1 RBFOX1 USP7 RPL21P119 AC007221.1 NUBP1 ENSG00000289073 LITAF ENSG00000262097 AC130650.2 MIR193B NTAN1 TMC5 GDE1 IQCK GP2 LDAF1 DNAH3 CRYM AC005632.5 MOSMO AC092119.3 SDR42E2 CDR2
CDR2-DT OTOAP1 CCNYL7 AC012317.1 ENSG00000262587 LCMT1P1 IL4R AC106739.1 KATNIP GTF3C1 ENSG00000288656 ENSG00000289755 ENSG00000289756 AC145285.6 ENSG00000260908 LOC101928215 AC009093.4 MIR3680-2 ENSG00000260514 AC009133.4 ASPHD1 TAOK2 ALDOA AC093512.1 YPEL3
YPEL3-DT ZNF689 ENSG00000289491 ENSG00000260678 RNU6-1043P PHKG2 ZNF629 BCL7C MIR762 ZNF668 COX6A2 AC026471.5 ZNF843 TGFB1I1 RUSF1 RUSF1-DT ENSG00000259950 LOC100421259 SHCBP1 VPS35 HDIP1 PHKB ITFG1 ABCC12 AC026470.2
N4BP1 ENSG00000289119 ENSG00000279356 AC007608.2 NOD2 AC025810.1 AC009166.1 ENSG00000260057 LOC107984901 GNAO1-DT ENSG00000279764 MT2A MT1B ENSG00000279803 PSME3IP1 RSPRY1 CCL17 ENSG00000288753 ENSG00000260927 RPS27P27 CDH5 TK2 CKLF CKLF-CMTM1 CMTM3
PDP2 ENSG00000288854 CBFB MATCAP1 ENSG00000262691 CTCF LOC100505942 NUTF2 SLC12A4 AC020978.5 MIR6773 SMPD3 AC099521.3 ZFP90 ENSG00000260914 VPS4A NOB1 CLEC18C ENSG00000247228 AARS1 AC012184.1 FCSK ENSG00000279122 ENSG00000279123 TLE7
RNU6-208P PHLPP2 AC009097.4 AP1G1 ATXN1L ENSG00000279592 ZNF821 AC009127.1 ENSG00000260664 HCCAT5 AC009120.5 AC099508.1 LOC100506281 ENSG00000291051 CHST5 TMEM231 AC025287.2 ADAT1 AC106729.1 AC009139.1 VAT1L LOC112268165 AC009159.2 CMC2 CENPN
ENSG00000286221 ATMIN ENSG00000260213 PKD1L2 GAN ENSG00000289067 ENSG00000279021 ENSG00000279294 AC099524.1 ENSG00000197943 AC092142.2 ENSG00000261235 MIR8058 AC010551.1 KIAA0513 ENSG00000289551 MIR5093 AC092723.4 LINC02181 LOC101928708 ZCCHC14 ZCCHC14-DT AC126696.1 SLC7A5-AS1 SLC7A5
ENSG00000260443 ZNF469 MVD SNAI3-AS1 ENSG00000224888 PIEZO1 APRT GALNS TRAPPC2L ENSG00000256982 ACSF3 ANKRD11-AS2 RNU6-430P ANKRD11-DT DPEP1 TCF25 ABR AC144836.1 BHLHA9 INPP5K PITPNA-AS1 SLC43A2 RPA1 SMYD4 PAFAH1B1
ENSG00000272911 CCDC92B OR3A3 NCBP3 ZZEF1 CYB5D2 ANKFY1 ENSG00000229782 MYBBP1A AC091153.2 PELP1 RPS12P29 PELP1-DT AC091153.4 ZMYND15 CXCL16 RN7SL784P ZFP3 ZFP3-DT NUP88 RPAIN DHX33 ENSG00000262099 BTF3P14 ENSG00000215067
RNASEK ENSG00000267047 ENSG00000267532 ENSG00000279812 CLDN7 NEURL4 AC113189.1 FGF11 ENSG00000272884 MPDU1 MPDU1-AS1 FXR2 DNAH2 KCNAB3 ENSG00000262730 TMEM107 ENSG00000266824 CTC1 SLC25A35 ENSG00000289984 ENSG00000264176 TMEM220 ENSG00000285220 AC015908.2 ENSG00000289964
RNU6-1065P ZNF18 ENSG00000289910 MAP2K4 RPL21P122 ENSG00000263648 TVP23C TVP23C-CDRT4 ENSG00000243686 CENPV TRPV2 COPS3 AC020558.1 SMCR2 ENSG00000274836 RAI1 ENSG00000280198 MYO15A FLII PRPSAP2 EPN2 B9D1 MAPK7 MFAP4 LOC105371574
AC015726.2 SPECC1 SPECC1-DT LOC124903956 LGALS9 LOC124900393 ENSG00000266190 PYY2 ENSG00000266306 TNFAIP1 IFT20 UNC119 ENSG00000265168 ALDOC SUPT6H SDF2 RAB34 ERAL1 AC024267.3 FLOT2 AC024267.6 NUFIP2 TAOK1 AC068025.1 MIR4523
AC104564.4 ANKRD13B ENSG00000264435 SLC6A4 CPD ENSG00000264958 ENSG00000248121 ENSG00000290395 ADAP2 AC138207.9 MIR4733HG LRRC37B ENSG00000264300 RHOT1 LNCMB1 ENSG00000265794 ZNF207 MIR632 ENSG00000266718 CCL2 CCT6B ZNF830 AC004223.2 ENSG00000267315 SLFN14
PEX12 LYZL6 AC244100.2 CCL4 RN7SL301P LOC101927369 AC243829.1 LOC105371749 DHRS11 SYNRG AC243585.2 SOCS7 AC006449.1 ENSG00000265428 ARL5C RPL19 PPP1R1B MIEN1 ENSG00000264663 MIR6884 CDC6 ENSG00000287644 KRT20 ENSG00000236473 KRT42P
ENSG00000278954 NKIRAS2 ZNF385C C17orf113 KAT2A HCRT STAT5A RNU7-97P ATP6V0A1 NAGLU ENSG00000266929 TUBG2 RAMP2-AS1 RNU6-287P LINC00910 ARL4D DHX8 MPP2 ENSG00000282199 ENSG00000267166 AC007993.2 RNU6-131P ATXN7L3-AS1 RUNDC3A FZD2
MEIOC DBF4B KIF18B ENSG00000267334 PLCD3 MAP3K14 CRHR1 MAPT ENSG00000261575 ENSG00000289729 GOSR2 ENSG00000261886 ENSG00000262633 CDC27 EFCAB13 SP6 AC018521.4 CBX1 SNX11 ENSG00000244649 LINC03057 AC091179.1 CALCOCO2 AC091133.3 ZNF652
ZNF652-AS1 TAC4 DLX4 ENSG00000262759 EPN3 SPATA20 TOB1 TOB1-AS1 AC005920.1 NME2 MBTD1 UTP18 LINC01982 ENSG00000261965 COX11 STXBP4 SMIM36 TMEM100 ENSG00000279281 SUPT4H1 SEPTIN4 LOC124904154 RNVU1-34 PPM1E VMP1
PTRH2 ENSG00000280852 LOC100996660 AC025048.7 TBX4 INTS2 AC006270.1 LIMD2 CCDC47 DDX42 MIR5047 MIR3064 CEP95 MIR6080 LRRC37A3 RGS9 LINC02563 CACNG4 ENSG00000289877 ENSG00000264093 PITPNC1 AC134407.1 ENSG00000279880 AC005332.4 ENSG00000290793
AC005332.1 ABCA8 ENSG00000267203 MAP2K6 KCNJ2 KCNJ2-AS1 ENSG00000228639 LINC01152 SSTR2 ENSG00000264860 VCF1 MTNAP1 CDC42EP4 TTYH2 GPRC5C NAT9 SLC38A12 HID1-AS1 ENSG00000270993 ENSG00000279035 JPT1 MRPS7 GGA3 SLC25A19 GRB2
AC087749.2 EXOC7 RNF157-AS1 AANAT UBE2O SNHG16 AC015802.4 SNORD1C MXRA7 JMJD6 METTL23 AC016168.1 SEPTIN9-DT ENSG00000267737 ENSG00000267432 ENSG00000279570 ENGASE AC100791.1 SLC26A11 SGSH RPTOR ENSG00000289764 LOC124904076 CEP131 TEPSIN
NDUFAF8 HGS ARL16 MIR6786 ARHGDIA ENSG00000263585 AC145207.1 ASPSCR1 LRRC45 CENPX FASN AC129510.1 ENSG00000280407 CD7 ENSG00000279744 AC124283.1 FN3KRP ENSG00000263063 AC024361.1 ZNF750 CLUL1 AP001178.1 NDC80 METTL4 RNU7-25P
DLGAP1-AS6 DLGAP1-AS3 L3MBTL4 LAMA1 LOC112577592 TOMM20P3 MTCL1 RPS4XP19 AP001381.1 VAPA AC006238.1 ENSG00000263682 LOC105371993 ENSG00000266955 CIDEA AP005131.4 ZNF519 ABHD3 GATA6 GATA6-AS1 RPL23AP77 ENSG00000266227 AC007996.1 AC012588.1 CHST9
LOC105372040 DSG3 DSG2-AS1 AC015563.1 ENSG00000228835 NOL4 AC104985.1 AC104985.2 AC015967.1 ZNF396 RPRD1A CELF4 LOC124904288 AC023421.2 RNU6-1131P ZBTB7C RNA5SP456 DYM ADAD1P2 SKA1 ELAC1 ENSG00000267699 MEX3C POLI ENSG00000277324
RAB27B LOC105372126 ONECUT2 ATP8B1-AS1 RNU6-742P MIR3591 MIR122 ALPK2-AS1 LINC03110 RAX AC027514.2 DSEL DSEL-AS1 RTTN LOC105372180 DIPK1C ZNF407 AC015819.5 ENSG00000264116 AC009716.1 ZNF236 AC123786.1 ENSG00000279397 TXNL4A AC005379.1
AC005391.1 ABCA7 ARHGAP45 POLR2E ENSG00000290166 ATP5F1D AC005330.1 AC005256.1 REXO1 MKNK2 IZUMO4 MOB3A PEAK3 AC005258.2 LINC01775 AC092068.1 TLE5 NCLN AC004637.1 NMRK2 YJU2 ENSG00000280247 TMIGD2 ENSG00000280239 AC005594.1
TICAM1 UHRF1 PTPRS RPL36 CATSPERD LONP1 FUT3 CLPP AC011491.3 SLC25A23 CRB3 TUBB4A ENSG00000283679 ZNF557 MBD3L3 ENSG00000269711 TRAPPC5 PRR36 LRRC8E ELAVL1 ENSG00000289255 ENSG00000167774 RPS28 NDUFA7 ANGPTL4
MARCHF2 AC136469.1 HNRNPM AC092316.1 ENSG00000267986 ZNF558 MBD3L1 AC008734.2 ZNF559 ZNF559-ZNF177 ZNF426 ZNF426-DT ZNF121 RDH8 EIF3G S1PR2 ICAM4 ICAM5 AC011461.1 S1PR5 AP1M2 QTRT1 SPC24 ENSG00000267082 ZNF653
ENSG00000267477 ACP5 ENSG00000214189 ENSG00000290812 ZNF136 ZNF563 ZNF442 GET3 JUNB MIR5695 TRMT1 NACC1 ZSWIM4 DCAF15 MIR1199 C19orf67 ADGRL1 PKN1 EPHX3 AC005776.2 AKAP8 AC005785.1 ENSG00000279716 RASAL3 AC008894.1
CIB3 FAM32A KLF2-DT ENSG00000290070 AC020908.3 MYO9B ENSG00000269095 ANKLE1 ABHD8 PGLS PGLS-DT FCHO1 SLC5A5 ENSG00000279617 KCNN1 UBA52 REX1BD KLHL26 CRTC1 UPF1 NCAN PBX4 GMIP ENSG00000267383 ZNF714
ZNF431 ZNF43 LINC01858 ENSG00000269107 ENSG00000283201 RPSA2 ENSG00000277493 AC011503.4 ENSG00000290593 LINC00906 RN7SL340P URI1 ANKRD27 RGS9BP RHPN2 ENSG00000289378 CEBPG KCTD15 ENSG00000252230 ZNF599 SCN1B LOC124904701 FXYD3 LGI4 ENSG00000279619
USF2 GAPDHS AD000090.1 ARHGAP33 KIRREL2 LOC101927572 LINC00665 ZNF829 ZNF568 ZNF585A ZNF875 ZNF570 ZNF569 ZFP30 CATSPERG ENSG00000267375 SARS2 FBXO27 ZFP36 RPS16 DLL3 EID2B AC011500.3 ENSG00000269188 LGALS16
LGALS17A ENSG00000278813 FBL PSMC4 ZNF780B EGLN2 DMAC2 ARHGEF1 MEGF8 PSG5 XRCC1 PINLYP L34079.3 ENSG00000268361 SMG9 KCNN4 ZNF284 ZNF226 AC138470.2 ZNF233 PVR ENSG00000279095 BCL3 MIR8085 NECTIN2
CLPTM1 RELB CLASRP ZNF296 AC005757.1 TRAPPC6A BLOC1S3 ERCC2 RTN2 MIR330 ENSG00000267395 SYMPK FOXA3 IGFL2 LOC105372424 PPP5C ENSG00000291298 PNMA8C TMEM160 ZC3H4 SAE1 DHX34 ENSG00000288827 EHD2 SELENOW

Transcription factor: HNF4A (hepatocyte nuclear factor 4 alpha)
